vorinostat
Rattus norvegicus, DrugCentral

Targets (7):
- Hdac4 (histone deacetylase 4): pIC50 6.78; enzyme
- Hdac1 (histone deacetylase 1): pIC50 6.78; enzyme
- Hdac3 (histone deacetylase 3): pIC50 6.78; enzyme
- Hdac6 (histone deacetylase 6): pIC50 6.78; enzyme
- Hdac7 (histone deacetylase 7): pIC50 6.78; enzyme
- Hdac2 (histone deacetylase 2): pIC50 6.78; enzyme
- Hdac5 (histone deacetylase 5): pIC50 6.78; enzyme
